Gene list: TG(16:0/18:2(9Z,12Z)/18:4(6Z,9Z,12Z,15Z))
Species: Homo sapiens
Database: Harmonizome dataset HMDB Metabolites of Enzymes
Link: http://www.hmdb.ca/metabolites/HMDB44271
Set type: metabolite
Association: protein-metabolite associations by manual literature curation
Measurement: association by literature curation

Genes (34):
- PNLIPRP2 (pancreatic lipase related protein 2 (gene/pseudogene))
- DGAT1 (diacylglycerol O-acyltransferase 1)
- CES1 (carboxylesterase 1)
- DGAT2 (diacylglycerol O-acyltransferase 2)
- CEL (carboxyl ester lipase)
- CPT2 (carnitine palmitoyltransferase 2)
- APOA4 (apolipoprotein A4)
- MOGAT3 (monoacylglycerol O-acyltransferase 3)
- MOGAT1 (monoacylglycerol O-acyltransferase 1)
- LIPE (lipase E, hormone sensitive type)
- PNPLA3 (patatin like domain 3, 1-acylglycerol-3-phosphate O-acyltransferase)
- CETP (cholesteryl ester transfer protein)
- PNPLA4 (patatin like domain 4, phospholipase and triacylglycerol lipase)
- CPT1A (carnitine palmitoyltransferase 1A)
- APOA5 (apolipoprotein A5)
- CD36 (CD36 molecule (CD36 blood group))
- LIPC (lipase C, hepatic type)
- LPL (lipoprotein lipase)
- MTTP (microsomal triglyceride transfer protein)
- CPT1B (carnitine palmitoyltransferase 1B)
- PNLIP (pancreatic lipase)
- APOB (apolipoprotein B)
- LIPF (lipase F, gastric type)
- LIPA (lipase A, lysosomal acid type)
- APOC3 (apolipoprotein C3)
- MGLL (monoglyceride lipase)
- APOE (apolipoprotein E)
- P4HB (prolyl 4-hydroxylase subunit beta)
- LIPG (lipase G, endothelial type)
- PLB1 (phospholipase B1)
- PNLIPRP1 (pancreatic lipase related protein 1)
- SLC27A1 (solute carrier family 27 member 1)
- MOGAT2 (monoacylglycerol O-acyltransferase 2)
- APOA1 (apolipoprotein A1)
